Organism: Caenorhabditis elegans
Source: Alliance of Genome Resources disease annotations
Evidence codes: IEA electronic annotation

Associated genes (26):
- ads-1 (Alkyldihydroxyacetonephosphate synthase): implicated via orthology, IEA based on Agps (Rno)
- adss-1 (Adenylosuccinate synthetase): marker via orthology, IEA based on Adss1 (Rno), Adss2 (Rno)
- cki-2 (Cyclin-dependent kinase inhibitor domain-containing protein): marker via orthology, IEA based on CDKN1A (Hsa)
- dep-1 (Receptor-type tyrosine-protein phosphatase dep-1): implicated via orthology, IEA based on PTPRB (Hsa)
- dlat-2 (2-oxoacid dehydrogenase acyltransferase catalytic domain-containing protein): implicated via orthology, IEA based on PDHX (Hsa)
- dpyd-1 (Dihydropyrimidine dehydrogenase): implicated via orthology, IEA based on Dpyd (Rno)
- F11E6.8 (Protein kinase domain-containing protein;Serine-threonine/tyrosine-protein kinase catalytic domain-containing protein): marker via orthology, IEA based on MET (Hsa)
- F59F5.3 (Protein kinase domain-containing protein): marker via orthology, IEA based on KIT (Hsa)
- fust-1 (RNA-binding protein FUS): marker via orthology, IEA based on FUS (Hsa)
- hif-1 (Hypoxia-inducible factor 1;PAS domain-containing protein): marker via orthology, IEA based on HIF1A (Hsa)
- hmp-2 (Armadillo/beta-catenin-like repeat protein;Beta-catenin-like protein hmp-2): marker via orthology, IEA based on CTNNB1 (Hsa)
- hsp-12.1 (SHSP domain-containing protein): implicated via orthology, IEA based on HSPB1 (Hsa)
- hsp-12.2 (Heat shock protein Hsp-12.2): implicated via orthology, IEA based on HSPB1 (Hsa)
- hsp-25 (SHSP domain-containing protein): implicated via orthology, IEA based on HSPB1 (Hsa)
- let-23 (Receptor tyrosine-protein kinase let-23;receptor protein-tyrosine kinase): marker via orthology, IEA based on EGFR (Hsa), ERBB3 (Hsa), ERBB4 (Hsa)
- let-60 (Ras protein let-60): implicated via orthology, IEA based on Kras (Rno), Nras (Rno)
- pcn-1 (Proliferating cell nuclear antigen): marker via orthology, IEA based on PCNA (Hsa)
- R02F2.1 (Cyclin-like domain-containing protein): implicated via orthology, IEA based on CCNG1 (Hsa)
- rho-1 (Ras-like GTP-binding protein rhoA): implicated via orthology, IEA based on Rhob (Rno)
- sbp-1 (Processed sterol regulatory element binding protein sbp-1): implicated via orthology, IEA based on SREBF2 (Hsa)
- snf-9 (Sodium-dependent nutrient amino acid transporter 1): marker via orthology, IEA based on Slc6a14 (Rno)
- ver-1 (Protein ver-1): marker via orthology, IEA based on KDR (Hsa)
- ver-3 (Tyrosine-protein kinase receptor ver-3): marker via orthology, IEA based on KDR (Hsa)
- ver-4 (Tyrosine-protein kinase receptor ver-4): marker via orthology, IEA based on KDR (Hsa)
- xnp-1 (Transcriptional regulator ATRX homolog): marker via orthology, IEA based on ATRX (Hsa)
- ZK1128.7 (SHSP domain-containing protein): implicated via orthology, IEA based on HSPB1 (Hsa)

Further genes annotated to more specific terms (69):
- age-1 (Phosphatidylinositol 3-kinase age-1)
- ard-1 (3-hydroxyacyl-CoA dehydrogenase;3-hydroxyacyl-CoA dehydrogenase type-2)
- asps-1 (TUG ubiquitin-like domain-containing protein)
- C53B4.3 (Major facilitator superfamily (MFS) profile domain-containing protein)
- cdc-42 (Cell division control protein 42 homolog)
- cdc-5L (Cell division cycle 5-like protein)
- chil-11 (GH18 domain-containing protein)
- chil-13 (GH18 domain-containing protein)
- chil-15 (GH18 domain-containing protein)
- chil-17 (GH18 domain-containing protein)
- chil-18 (GH18 domain-containing protein)
- chil-2 (GH18 domain-containing protein)
- chil-23 (GH18 domain-containing protein)
- chil-24 (GH18 domain-containing protein)
- chil-8 (GH18 domain-containing protein)
- chk-2 (Serine/threonine-protein kinase chk-2)
- chkr-2 (non-specific serine/threonine protein kinase)
- cht-1 (putative endochitinase)
- cri-2 (Putative metalloproteinase inhibitor tag-225)
- cwn-2 (Protein Wnt-2)
- daf-16 (Forkhead box protein O)
- daf-2 (Insulin-like receptor subunit beta;Protein kinase domain-containing protein;receptor protein-tyrosine kinase)
- dcr-1 (Death-promoting deoxyribonuclease)
- ddr-2 (Discoidin domain-containing receptor tyrosine kinase B)
- dpy-22 (Mediator of RNA polymerase II transcription subunit 12)
- eftu-2 (Tr-type G domain-containing protein)
- egl-15 (Myoblast growth factor receptor egl-15;receptor protein-tyrosine kinase)
- egl-17 (uncharacterized protein)
- egrh-1 (Early growth response factor homolog 1)
- egrh-2 (C2H2-type domain-containing protein)
- ensh-1 (Fibrinogen C-terminal domain-containing protein)
- ercc-1 (ERCC1-like central domain-containing protein)
- gst-10 (Glutathione S-transferase P 10;glutathione transferase)
- kcnl-1 (Calmodulin-binding domain-containing protein)
- kcnl-3 (Small conductance calcium-activated potassium channel-like protein 3)
- kcnl-4 (Calmodulin-binding domain-containing protein)
- let-363 (Target of rapamycin homolog)
- let-756 (Protein let-756)
- mdl-1 (Mad-like protein 1)
- mes-2 (Histone-lysine N-methyltransferase mes-2)
- mlh-1 (DNA mismatch repair protein S5 domain-containing protein)
- msh-2 (DNA mismatch repair proteins mutS family domain-containing protein)
- msh-6 (DNA mismatch repair protein)
- mthf-1 (putative methylenetetrahydrofolate reductase (NADPH))
- ndk-1 (Nucleoside diphosphate kinase)
- nhr-6 (Nuclear hormone receptor family member nhr-6)
- nobh-1 (RNA-binding protein NOB1)
- nurf-1 (Bromo domain-containing protein;Bromodomain-containing protein;DDT domain-containing protein;Nucleosome-remodeling factor subunit NURF301;Nucleosome-remodeling factor subunit NURF301-like)
- pax-3 (Paired box protein 3 homolog)
- pgm-1 (phosphoglucomutase (alpha-D-glucose-1,6-bisphosphate-dependent))
- pgm-3 (Phosphoacetylglucosamine mutase)
- pvf-1 (Platelet-derived growth factor (PDGF) family profile domain-containing protein)
- pyr-1 (Glutamine-dependent carbamoyl-phosphate synthase)
- rac-2 (Ras-related protein rac-2)
- rib-1 (Exostosin-1 homolog)
- sem-4 (Spalt-like protein sem-4)
- sli-1 (E3 ubiquitin-protein ligase CBL)
- sma-2 (Dwarfin sma-2;MH2 domain-containing protein)
- snfc-5 (SWI/SNF Subunit INI1 DNA binding domain-containing protein)
- sta-1 (Signal transducer and activator of transcription 1)
- tbc-19 (TBC1 domain family member 2B)
- tbc-6 (Growth hormone-regulated TBC protein 6)
- tes-1 (uncharacterized protein)
- trt-1 (Telomerase reverse transcriptase)
- unc-30 (Homeobox domain-containing protein;Homeobox protein unc-30)
- xrn-2 (5'-3' exoribonuclease 2 homolog)
- ZK1248.19 (Beta-catenin-interacting ICAT domain-containing protein)
- ZK973.9 (SS18 N-terminal domain-containing protein)
- zmp-5 (Peptidase metallopeptidase domain-containing protein)

Disease: sarcoma
A cell type cancer that has material basis in abnormally proliferating cells derives from embryonic mesoderm.
Identifier: DOID:1115
Synonyms: connective and soft tissue neoplasm; sarcomas; tumor of soft tissue and skeleton
Parent terms: is a cell type cancer; is a Connective and Soft Tissue Neoplasms
Child terms with annotated genes: angiosarcoma (9); bone sarcoma (33); leiomyosarcoma (7); breast sarcoma (5); germ cell and embryonal cancer (21); fibrosarcoma (3); Ewing sarcoma (3); liposarcoma (1); muscle cancer (14); carcinosarcoma (1); alveolar soft part sarcoma (1); uterine corpus sarcoma (1); endometrial stromal tumor (1); synovial sarcoma (2); epithelioid sarcoma (1); Kaposi's sarcoma (4); myeloid sarcoma (2)
